# ear development

Organism: Homo sapiens
Source: miEAA, miRPathDB GO Biological process mature

microRNAs (16):
hsa-miR-451a, hsa-miR-214-3p, hsa-miR-4664-5p, hsa-miR-210-3p, hsa-miR-342-5p, hsa-miR-206, hsa-miR-200c-3p, hsa-miR-18a-5p, hsa-miR-148a-3p, hsa-miR-181a-5p, hsa-miR-33b-5p, hsa-miR-124-3p, hsa-miR-199a-5p, hsa-miR-29b-3p, hsa-miR-9-3p, hsa-miR-140-5p
